Organism: Mus musculus
Source: Enrichr library Allen Brain Atlas
Set type: genes expressed above or below the brain average in a brain structure
Resource: http://www.brain-map.org/

Up-regulated or higher (301):
Aanat, Abcc2, Abcc6, Abhd10, Abraxas2, Abtb2, Adam19, Adamts10, Adcy10, Adcy7, Adhfe1, Adm, Agpat2, Agpat3, Aif1, Alx1, Ankrd61, Apol6, Aqp9, Armcx5, Asb11, Asb2, Aspn, Atp1b4, Atp2c2,
Bace2, Bdkrb2, Bpifa3, Bpnt2, Brdt, C10ORF2, C16ORF58, C16ORF62, C1ORF64, C1qtnf6, Cabp4, Calcb, Casp8ap2, Ccdc110, Ccdc66, Ccdc90b, Ccl17, Ccne2, Cct8, Cd302, Cd46, Cd80, Cdc5l, Cdca4, Cenpk,
Cenpp, Cep57, Chm, Cimap1a, Cndp1, Cnih3, Cnr2, Colec12, Cradd, Crygs, Ctsw, Cyp26b1, Dctd, Ddr1, Dennd2c, Depdc7, Derl3, Dmbx1, Dnai7, Dus4l, Dut, Edil3, Eif5, Elf4, Elmod3,
Entrep1, Epgn, Eps8l3, Eras, Esr2, Ess2, Etv3, Fam170a, Fam170b, Fam174a, Fanca, Fastkd2, Fbxo17, Fech, Fgf15, Fgf20, Fggy, Foxi2, Frs3, Gab1, Galnt1, Gba1, Gemin5, Get1, Gimap8,
Gjd2, Glt1d1, Gprin2, Gramd2b, Greb1l, Gsx2, H3c8, Helz, Herc6, Hlx, Hmgb4, Hmgcs2, Hmx1, Hoxa9, Hs3st1, Hscb, Hus1, Ift74, Iho1, Ikzf1, Il12rb1, Il20ra, Il21, Itpr3, Jkamp,
Kcp, Klf1, Klhl15, Klhl25, Kremen2, Krt35, Krt4, Lcmt2, Lipt2, Lrrc15, Lrrc34, Lrriq4, Lvrn, Ly75, Mad1l1, Marchf10, Mast4, Mbd3l1, Mc3r, Mcm3, Med8, Mki67, Mospd3, Mr1, Mrpl22,
Mrps2, Msh6, Mtap, Myot, Ndufaf1, Ndufaf2, Nfatc2ip, Nfe2l2, Nipal4, Nodal, Myc, Npc1l1, Npvf, Nrcam, Ocm, Olfm4, Olig3, Or52l1, Or6s1, Otog, Padi2, Pard6g, Parvb, Pask, Patl2,
Pde4b, Pde8a, Pdpn, Pex11b, Phkg1, Phldb2, Pld5, Plxna3, Plxnb3, Pnliprp1, Poc1b, Podnl1, Pou4f3, Ppp2r1b, Prkab1, Prodh2, Prss21, Prss42, Ptcra, Ptpn18, Ptprt, Pts, Rasgrp3, Rbbp5, Rbks,
Rcl1, Reg3g, Rem1, Rgn, Rnf222, Rpia, Rpp40, Rsad2, Rspo3, Rtkn2, Rtl3, Rtn2, Sack1e, Samd11, Samhd1, Saxo1, Sdr16c5, Sec16b, Selenov, Sema4a, Sema4c, Sephs1, Setbp1, Sfrp1, Sinhcaf,
Slc10a6, Slc12a7, Slc12a8, Slc16a10, Slc22a15, Slc25a34, Slc27a2, Slc39a9, Slc5a6, Slc6a16, Sncg, Spaca7, Spata20, Spmap2, Spopl, Sprr1a, St8sia4, Stk32a, Stx17, Sycp3, Syt8, Taar2, Tada3, Taf13, Tas2r138,
Tbx21, Tcfl5, Tex28, Tgm5, Tie1, Tinag, Tiparp, Tle6, Tmc4, Tmed5, Tmem114, Tmem160, Tmem192, Tmem43, Tmf1, Top2a, Traf5, Traf7, Trip13, Trmt11, Trp53i13, Trpv1, Tshb, Ttc27, Ttc34,
Ttll12, Txnip, Tyw3, Uck1, Unc93a, Vax1, Vrtn, Wdr81, Wnt10b, Wnt2b, Wnt8b, Xpnpep2, Yars1, Zbp1, Zbtb6, Zfp341, Zfp503, Zfp513, Zfp579, Zfp786, ZNF251, ZNF408, ZNF502, ZNF665, Znrd2,
Zp2

Down-regulated or lower (300):
Agbl5, Agpat1, Agpat5, Alas1, Alg3, Alk, Alkbh7, Amz2, Ankrd7, Apoh, Areg, Arhgef5, Arid4a, Asgr2, Asrgl1, Atad1, Atad3a, Atf7ip, Atp4b, Atp6v0d1, B2m, B9d2, Batf3, Bbs9, Bcl7a,
Blk, C10ORF90, C11ORF30, C11ORF54, C11ORF68, C19ORF45, C19ORF70, C1ORF54, C2ORF80, C6ORF201, C7ORF49, C9ORF9, Ca4, Cabp5, Cavin3, Ccdc125, Ccdc158, Ccdc60, Ccdc73, Ccnl2, Cd300e, Cd47, Cdca2, Cdk5, Cdk5r2,
Cenpe, Cenpm, CES3, Chl1, Chrdl1, Chrne, Chst9, Chtf8, Cilk1, Clcnkb, Cnfn, Commd3, Copb1, Cpt1b, Csf1r, Ctps2, Cybb, CYP2C8, Dcaf12, Dctn5, Derl2, Dhrs7b, Dhx8, Dnaaf4, Dnai4,
Dnajb8, Dnase1l3, Doc2b, Dsg3, Dsn1, DUSP13, Ect2, Efna1, Ehhadh, Eif3m, Eif4ebp1, Ell, Emilin1, Ep400, Epha10, Epha5, Epyc, Erbb3, Erlec1, Esco1, Etv4, Exosc10, F3, FAHD2B, Fam133b,
Fam161b, Fam20b, Fancd2, Fbxo21, Fbxo4, Fkbp11, Fkbp1a, Flcn, Fmo2, Fndc8, FUT10, Gamt, Gapvd1, Gga1, Galt, Glb1l2, Gnl2, Gpr34, Gpr39, Gpx8, Gsg1, Gsk3b, Gtpbp6, Hacl1, Hacl2,
Hnrnph3, Hs2st1, Hsf5, Iffo2, Ifrd2, Irak1bp1, Itga4, Kcnip3, Kcnk4, Kctd13, Kdelr1, Kdm5b, KIAA1324, KIAA1598, KIAA1804, Laptm5, Large2, Lcn8, Lnx2, LOC730159, Lrpap1, Lysmd4, Macroh2a1, Maff, Mapk7,
Matn4, Megf6, Metap2, Mettl25b, Mfng, Mif4gd, Mmp10, Mmp12, Mpv17l2, Mri1, Mrpl14, Mrps16, Mrps17, Myo3a, Naa35, Naglu, Nagpa, Narf, Nhlh2, Nnat, Nono, Nop2, Nox4, Npepps, Nt5dc2,
Nup107, Nup88, Olfml3, Ooep, Or1l8, Or51d1, Or51i1, Osbp2, Oxgr1, Pank3, Parp2, Pawr, Pcdha7, Pcdhga8, Pdzd2, Pdzd4, Pdzrn4, Piwil2, Pla2g15, Plagl1, Plekhb1, Plpp5, Polm, Polr2h, Prdm16,
Prpf6, Prrt4, Psmd14, Ptprz1, Rac1, Rassf10, Rassf9, Rbbp7, Rcn3, Reep3, Rgs13, Rhbdd1, Rnasel, Rnf135, Rnf141, Rpe, Rpl22, Rrh, Rrp7a, Rrs1, Sash3, Scyl3, Sdc3, Sdhaf2, Senp6,
Serpinb11, SERPINB4, Serpinc1, Siglecl1, Siral2, Sirpb1a, Sirt6, Slc16a13, Rfc1, Slc22a1, Slc25a23, Slc30a1, Slc37a3, Slc46a3, Snrnp70, Snx18, Sox17, Sox9, Spag16, Spata1, Spats2, Spon1, Sqor, Srrt, St14,
Stk16, Suz12, Sys1, Tacc3, Taf4, Tbc1d20, Tdp1, Tdrd5, Tecpr1, Tex13b, Tia1, Tmbim6, Tmc8, Tmem116, Tmem119, Tmem120a, Tmem167b, Tmem17, Tmem222, Tmem47, Trim6, Trpa1, Tsku, Ttc23l, Txnl4a,
Uaca, Ube2h, Ubl7, Ugt2a2, Unc45a, Uqcrc2, Usp24, Usp26, Usp32, Usp4, Utp23, Vav3, Vps45, Vrk2, Wdr83, Whr1, Wnt3a, Wtip, Zbtb8a, Zc3h10, Zcchc9, Zic2, Zkscan14, ZNF416, ZNF7

Gene set: intermediate stratum of r9BI
